pigment metabolic process
Homo sapiens, Harmonizome dataset GO Biological Process Annotations 2015

The chemical reactions and pathways involving pigment, any general or particular coloring matter in living organisms, e.g. melanin. (Gene Ontology, GO_0042440)

Link: http://amigo.geneontology.org/amigo/term/GO:0042440
Set type: biological process

Genes (63):
ADA, ADA2, ALAD, ALAS1, ALAS2, AMBP, AP3D1, APRT, ASIP, ATP5IF1, BCL2, BDH2, BLVRA, BLVRB, CITED1, COX10, COX15, CPOX, CTNS, DCT, DDT, FECH, FXN, GART, GMPS,
GPR143, HMBS, HMOX1, HMOX2, HPRT1, HPX, IBA57, MAPDA, MC1R, MYO5A, NFE2L1, OCA2, PAICS, PMEL, PPARGC1A, PPAT, PPOX, PRPS1, PRTFDC1, SHMT1, SLC11A2, SLC25A38, SLC25A39, SLC45A2, SOX2,
TMEM14C, TRPC1, TSPO, TYR, TYRP1, UGT1A1, UGT1A10, UGT1A4, UGT1A7, UGT1A8, UGT1A9, UROD, UROS
